Organism: Arabidopsis thaliana
Source: miEAA, miRBase Conserved miRNAs 5 organisms mature

microRNAs (91):
ath-miR169a-5p, ath-miR2111a-3p, ath-miR168a-5p, ath-miR395a, ath-miR157a-5p, ath-miR166d, ath-miR167b, ath-miR2111b-5p, ath-miR156j, ath-miR169l, ath-miR396a-3p, ath-miR167d, ath-miR157c-5p, ath-miR396b-5p, ath-miR169h, ath-miR157d, ath-miR169n, ath-miR166f, ath-miR156h, ath-miR160b, ath-miR171c-5p, ath-miR169j, ath-miR172e-3p, ath-miR397a, ath-miR169m,
ath-miR169k, ath-miR395d, ath-miR166a-3p, ath-miR156d-5p, ath-miR399b, ath-miR164c-5p, ath-miR319b, ath-miR166b-3p, ath-miR169b-5p, ath-miR169d, ath-miR398a-3p, ath-miR395e, ath-miR171c-3p, ath-miR169g-5p, ath-miR399d, ath-miR171a-5p, ath-miR393b-5p, ath-miR160a-5p, ath-miR166c, ath-miR169e, ath-miR166e-3p, ath-miR390a-3p, ath-miR172b-3p, ath-miR172c, ath-miR399f,
ath-miR390a-5p, ath-miR390b-5p, ath-miR169c, ath-miR156b-5p, ath-miR156c-5p, ath-miR156f-5p, ath-miR156e, ath-miR168a-3p, ath-miR170-5p, ath-miR168b-5p, ath-miR157b-5p, ath-miR166g, ath-miR408-3p, ath-miR171b-3p, ath-miR159a, ath-miR396a-5p, ath-miR160a-3p, ath-miR2111a-5p, ath-miR156a-5p, ath-miR399c-3p, ath-miR172a, ath-miR167a-5p, ath-miR824-5p, ath-miR403-3p, ath-miR393a-5p,
ath-miR169f-5p, ath-miR172d-3p, ath-miR164a, ath-miR162a-3p, ath-miR319c, ath-miR165a-3p, ath-miR164b-5p, ath-miR399a, ath-miR169i, ath-miR319a, ath-miR162b-3p, ath-miR165b, ath-miR171a-3p, ath-miR394b-5p, ath-miR160c-5p, ath-miR394a

microRNA set: Conserved in at least 5 species
